MANEAL (Homo sapiens): relations recorded in MSigDB transcription factor motif sets

MANEAL has its expression controlled by ATF3; ATP12A; GTF2A1; GTF2A2; MYOD1; MYOG; PITX2; RUNX2; SP3; SRF; TCF3.